regulation of cilium beat frequency involved in ciliary motility
Bos taurus, Gene Ontology annotations

Any process that modulates the frequency of cilium beating involved in ciliary motility.

Identifier: GO:0060296
Parent terms: is a regulation of cilium beat frequency; is a regulation of cilium movement involved in cell motility; is a regulation of biological quality
Aspect: biological process
Evidence codes: IBA biological aspect of ancestor; IEA electronic annotation; ISS sequence or structural similarity

Genes annotated directly (2):
- CATSPER1 (cation channel sperm associated 1): involved in, IBA
- CFAP20 (cilia and flagella associated protein 20): involved in, ISS; IEA

Genes annotated directly: involved in, IEA (5):
BBS4 BBS2 GAS2L2 MKKS BBS1
